Gene set: Rolandic epilepsy ORPHA:1945
Species: Homo sapiens
Database: Enrichr library Orphanet Augmented 2021
Set type: genes associated with a disease
Resource: http://www.orphadata.org/

Genes (103):
GRIA1 GABRB1 PCLO ITSN1 DCLK1 GUCY1A2 MAP2 ST8SIA3 GAP43 SLITRK1 GPRC5B PPFIA2 ASTN1 THY1 NDRG4 GABRG1 FAM13C SLC6A1 KIAA1549L SCG2 SRPX2 SPOCK1 DPYSL3 GRIA3 BRINP1
SYNPR PTN CSRNP3 FGF14 NMNAT2 DST CPE C11orf87 FGF1 SCHIP1 SHC3 PCDH7 CA10 GRM5 STXBP1 PLPPR4 TRIM2 CACNA2D1 KCND2 GRIA2 SYT1 NAV2 RBFOX1 HSPA12A GABRG2
CDH11 TAGLN3 PSD3 PCSK1 ETV1 TENM2 SNAP25 EDIL3 FAIM2 NTRK2 RGS4 LRRC4C DKK3 LRFN5 ASIC2 PHYHIP CDR1 GRIN2A CAMK2A TCEAL7 NPAS3 GRIN2B MAPK10 CLVS2 MAP1B
STMN2 SPHKAP PRICKLE2 EPB41L1 CADM3 TCEAL6 LMO3 FRMPD4 PLP1 OPCML TMEM132B TMEM47 LRRTM3 LSAMP GRM1 ANK2 ADCY8 NFASC FAM171B SCN2A PCDHGC5 KCTD16 DGKI NTM RGS7BP
SLCO1C1 SHISA6 PDE1C
